Organism: Homo sapiens
Source: Enrichr library Rummagene kinases
Set type: gene sets mined from supplementary tables of open-access papers
Resource: https://rummagene.com/

Genes (80):
- NCLN (nicalin)
- NF2 (NF2, moesin-ezrin-radixin like (MERLIN) tumor suppressor)
- EEF1A2 (eukaryotic translation elongation factor 1 alpha 2)
- DNAJA3 (DnaJ heat shock protein family (Hsp40) member A3)
- SGTA (small glutamine rich tetratricopeptide repeat co-chaperone alpha)
- ZNF423 (zinc finger protein 423)
- GTF3C1 (general transcription factor IIIC subunit 1)
- USP10 (ubiquitin specific peptidase 10)
- SPATA2 (spermatogenesis associated 2)
- SLC25A44 (solute carrier family 25 member 44)
- RGL2 (ral guanine nucleotide dissociation stimulator like 2)
- IPO13 (importin 13)
- AKT1 (AKT serine/threonine kinase 1)
- HMGA1 (high mobility group AT-hook 1)
- RAB11B (RAB11B, member RAS oncogene family)
- SPACDR (sperm acrosome developmental regulator)
- DNM2 (dynamin 2)
- TM9SF4 (transmembrane 9 superfamily member 4)
- TLN1 (talin 1)
- DNAJC11 (DnaJ heat shock protein family (Hsp40) member C11)
- ADCY9 (adenylate cyclase 9)
- ATP6V0C (ATPase H+ transporting V0 subunit c)
- TGM2 (transglutaminase 2)
- DYRK1B (dual specificity tyrosine phosphorylation regulated kinase 1B)
- RAD23A (RAD23 nucleotide excision repair protein A)
- DLGAP4 (DLG associated protein 4)
- ASCC2 (activating signal cointegrator 1 complex subunit 2)
- OGDH (oxoglutarate dehydrogenase)
- RNF126 (ring finger protein 126)
- MPRIP (myosin phosphatase Rho interacting protein)
- ZCCHC14 (zinc finger CCHC-type containing 14)
- RANBP3 (RAN binding protein 3)
- BAG6 (BAG cochaperone 6)
- ENTREP3 (endosomal transmembrane epsin interactor 3)
- HDLBP (high density lipoprotein binding protein)
- ARAF (A-Raf proto-oncogene, serine/threonine kinase)
- DGAT1 (diacylglycerol O-acyltransferase 1)
- AGPAT1 (1-acylglycerol-3-phosphate O-acyltransferase 1)
- SREBF2 (sterol regulatory element binding transcription factor 2)
- R3HDM2 (R3H domain containing 2)
- TMEM8B (transmembrane protein 8B)
- SRM (spermidine synthase)
- MLLT1 (MLLT1 super elongation complex subunit)
- HDAC5 (histone deacetylase 5)
- MAP2K7 (mitogen-activated protein kinase kinase 7)
- TMEM109 (transmembrane protein 109)
- RPRD2 (regulation of nuclear pre-mRNA domain containing 2)
- NFIX (nuclear factor I X)
- IQSEC1 (IQ motif and Sec7 domain ArfGEF 1)
- FOXK2 (forkhead box K2)
- MKNK2 (MAPK interacting serine/threonine kinase 2)
- EIF2AK1 (eukaryotic translation initiation factor 2 alpha kinase 1)
- CRKL (CRK like proto-oncogene, adaptor protein)
- CACNA1S (calcium voltage-gated channel subunit alpha1 S)
- PPP2R5D (protein phosphatase 2 regulatory subunit B'delta)
- WDTC1 (WD and tetratricopeptide repeats 1)
- PCYT2 (phosphate cytidylyltransferase 2, ethanolamine)
- PKN1 (protein kinase N1)
- UBE2M (ubiquitin conjugating enzyme E2 M)
- ACADS (acyl-CoA dehydrogenase short chain)
- TEX261 (testis expressed 261)
- FOXJ2 (forkhead box J2)
- VPS13D (vacuolar protein sorting 13 homolog D)
- MTOR (mechanistic target of rapamycin kinase)
- TOMM40 (translocase of outer mitochondrial membrane 40)
- POLR3D (RNA polymerase III subunit D)
- BCL7B (BAF chromatin remodeling complex subunit BCL7B)
- CLUH (CLUH binding protein of NUMT mRNA)
- PLEC (plectin)
- NOTCH3 (notch receptor 3)
- CTBP1 (C-terminal binding protein 1)
- ZBTB18 (zinc finger and BTB domain containing 18)
- RNF10 (ring finger protein 10)
- FURIN (furin, paired basic amino acid cleaving enzyme)
- KMT2D (lysine methyltransferase 2D)
- PCBP4 (poly(rC) binding protein 4)
- CDK16 (cyclin dependent kinase 16)
- GBF1 (golgi brefeldin A resistant guanine nucleotide exchange factor 1)
- BTBD2 (BTB domain containing 2)
- ESRRA (estrogen related receptor alpha)

Set: PMC8200445-JCSM-12-629-s002.xlsx-RET Vs disuse-Unnamed 33 RET
Study: PMC8200445
